Organism: Homo sapiens
Source: Harmonizome dataset PID Pathways
Set type: pathway
Association: protein-pathway associations from curated pathways
Measurement: association by literature curation

Genes (52):
AKT1, BCAR1, BLK, CAPN1, CAV1, CDH2, CRK, CSF1, CSF1R, CSK, CSN2, DOK1, EGF, EGFR, FCGR2A, FER, FGR, FYN, GRB2, HCK, INS, INSR, IRS1, ITGA2B, ITGB3,
JAK2, LAT, LCK, LEP, LEPR, LYN, NOX4, PDGFB, PDGFRB, PIK3CA, PIK3R1, PRL, PRLR, PTPN1, RHOA, SHC1, SOCS3, SPRY2, SRC, STAT3, STAT5A, STAT5B, TRPV6, TXN, TYK2,
YBX1, YES1

Set: Signaling events mediated by PTP1B
Link: http://public.ndexbio.org/#/network/be498a9b-6195-11e5-8ac5-06603eb7f303
